HIF3A (hypoxia inducible factor 3 subunit alpha)
Homo sapiens, ChEA3 tissue library, other lower GI

Content: genes co-expressed with the factor in samples of this tissue

Co-expressed genes (300):
MAMDC4 MYO7A VSTM2B CELF3 CYP2W1 CHST13 PLAGL2 FGFR3 RP11-570P14.1 SNRPEP2 ARID3A P2RX1 RP1-241P17.4 RPL31P28 HPN MRPS21P1 AGT SULT1C2 OSBP2 PPIAP22 EGF CTD-2287O16.1 MYOM3 PNMA3 MELTF
CAMKV SLC7A7 IGSF9 PKLR MUC17 POFUT1 RPL7P1 TTYH2 AC090498.1 RBBP4P5 ST6GAL1 SCPEP1 GATA6 PARP1P1 OR2AT4 RNF224 SERPINA2 UPK3A NEUROD1 FN3K UGT3A1 HNF4A RAB29 THRB AGXT2
UNC5CL CEBPA C3orf22 MYBPHL C19orf84 MST1 FOXP4 NKX1-2 FMO1 CLDN6 CLDN2 F7 IL22RA1 RGN FBXO2 IGF2BP1 HIC2 CICP11 ABCC6 ERHP1 IL40 CACNA1E TFEC SETP22 ERBB3
OR2AT2P FGFR4 ENC1 ALDH1B1 PAH CUBN CTSA RAB3D FLRT3 SPANXN3 MUC13 GNS IGSF3 SLC7A10 KEL NYNRIN CPVL PARP4P1 ISX IGF2BP3 SPANXN2 NOL4L NEU1 RPS15P9 CELP
RP3-407E4.3 RENBP RPS27P14 ACTL6B MAF PRDM11 GPR148 APOB UGT3A2 CIB2 KIF1A SLC5A6 KRT8P21 FTMT HADH CILK1 XPNPEP2 HEPH C1QL2 HNF1A FOXA1 NELL2 RARRES1 COL27A1 NCAM1
HMX2 NOL4 SLC19A3 SERPINA1 APOA1 PRKG2 SHISA7 RET SLC17A5 HMX3 RP11-81A1.8 NEO1 SLC39A5 KRT8P11 SLC18A3 EEF1A1P5 PLEKHA6 C2orf72 SLCO4C1 ARHGEF10L CPS1 NCAPD2P1 PTPRF PHOX2A LL0XNC01-16G2.1
BTNL3 MAPK13 RP11-815N9.2 TFEB IGFALS NACA3P BMP5 NIPAL1 RP1-161N10.1 ERBB2 REC8 CDKN1C PRXL2B EPHX2 PIEZO2 MYT1 SCGN SNRPFP1 PHOX2B TMT1B PPIP5K1 EDA RFLNA ATP1A3 RP1-249H1.3
TUBB2B GRIK4 ADGRB2 WNK2 DNMT3A PAX4 CACNG5 RP11-301G19.2 RIMS3 PDE3A XRCC6P5 ALDH18A1 PDZD7 CHGA MYORG RP11-544O24.2 NFATC2 WIPF3 OLFM3 SLC18A1 GALC CTB-162E12.1 NEDD4L ATP8A1 VDAC1P5
PITX2 PADI2 PRR5L SLC5A12 TSPAN18 LRP5 PRODH PPP1R3B CCDC198 USH1C HNRNPA1P28 LRATD1 RRAGD CRYBA2 LTA4H ELAVL3 GLS EIF2S2P4 EIF4BP7 LGALS2 RP11-589F5.4 TAGLN3 SIPA1L3 RP11-290L1.6 BTNL8
RP3-422G23.4 LGMNP1 GCNT1 CLCN5 TMEM45B NEURL1 INSM1 RNF128 PVR MTSS1 TCEA1P1 CYSRT1 CPLX2 RP11-693J15.3 TCEA1P3 TTR GFRA3 GNPDA1 CD68 AC007325.2 ABCC2 COL2A1 C6 NELL1 ANKS6
ACSS1 NEUROD6 CPXM2 TPT1P6 ASH2LP1 FRZB ENPP7 TRIM63 SOFU1 CLDN9 VIL1 EVPL RPS23P8 SLC9A3 LPGAT1 DAB1 CCL25 MST1P2 FCGRT RP11-760D2.10 CDX2 PRDM16 AGMAT OBSCN B3GNT3
DUSP16 STMN2 MYO7B GDAP1L1 CDHR5 NGB CACNA2D2 OAT RTN1 MYH14 AMACR RP11-231C18.3 PTK2B HNRNPA1P65 IGSF9B IGF2BP2 NHSL1 MEP1A SOAT2 DENND5B SELENOP SOX9 FAM220CP RP11-407N17.3 FTLP5
